GO term: protein splicing
Species: Candida tropicalis MYA-3404
Database: Gene Ontology annotations
Description: The post-translational removal of peptide sequences from within a protein sequence.
Identifier: GO:0030908
Parent terms: is a protein processing
Child terms with annotated genes: intein-mediated protein splicing (2)
Aspect: biological process
Evidence codes: IEA electronic annotation

Genes annotated directly (1):
- TFP1 (H(+)-transporting V1 sector ATPase subunit A): acts upstream of or within, IEA

Further genes annotated to more specific terms (1):
- CTRG_00764 (rRNA-processing protein)
